Triphenylacrylonitrile
Homo sapiens, DSigDB

Evidence: PubChem bioassay activity

Targets (1):
- PAFAH1B2 (platelet activating factor acetylhydrolase 1b catalytic subunit 2)
